Organism: Homo sapiens
Source: Harmonizome dataset DrugBank Drug Targets
Set type: drug
Association: protein-drug associations by manual literature curation
Measurement: association by literature curation

Genes (7):
KCNMA1, ATP1A1, CA1, GLUL, KCNJ11, CA2, SLC12A3

Gene list: Diazoxide
A benzothiadiazine that is the S,S-dioxide of 2H-1,2,4-benzothiadiazine which is substituted at position 3 by a methyl group and at position 7 by chlorine. A peripheral vasodilator, it increases the concentration of glucose in the plasma and inhibits the secretion of insulin by the beta- cells of the pancreas. It is used orally in the management of intractable hypoglycaemia and intravenously in the management of hypertensive emergencies. (Chemical Entities of Biological Interest Ontology, CHEBI_4495)
Link: http://www.drugbank.ca/drugs/DB01119
